Cumulative Trauma Disorders
Rattus norvegicus, Rat Genome Database disease ontology annotations

Harmful and painful condition caused by overuse or overexertion of some part of the musculoskeletal system, often resulting from work-related physical activities. It is characterized by inflammation, pain, or dysfunction of the involved joints, bones, ligaments, and nerves.

Identifier: DOID:9004498
Synonyms: Cumulative Trauma Disorder; Overuse Injuries; Overuse Injury; Overuse Syndrome; Overuse Syndromes; Repetition Strain Injuries
Parent terms: is a Sprains and Strains
Child terms with annotated genes: carpal tunnel syndrome (2)
Evidence codes: IEP expression pattern

Genes annotated directly (1):
- Postn (periostin): IEP PMID:19620321

Further genes annotated to more specific terms (2):
Comp Ttr
